Organism: Mus musculus
Source: miEAA, miRBase Seed family mature

microRNAs (2):
mmu-miR-294-5p mmu-miR-292b-5p

microRNA set: CUCAAAA
